Organism: Saccharomyces cerevisiae
Source: YeastEnrichr library GO Biological Process 2018
Set type: genes annotated to a Gene Ontology biological process

Genes (66):
BFR2, CCM1, CGR1, CSE4, DIS3, DRS1, DSS1, EMG1, ENP1, ENP2, ERB1, ESF1, GLC7, GRC3, HAS1, HCA4, HHT1, HHT2, IMP3, IMP4, IPI1, IPI3, JJJ1, KRR1, MOT1,
MRT4, MTR3, MTR4, NGL2, NOC3, NOC4, NOG1, NOP1, NOP14, NOP53, PAF1, POP1, PRP43, RAT1, REA1, REX4, RIX1, RNT1, RPF1, RPP1, RPS7A, RPS7B, RRP42, RRP43, RRP45,
RRP46, RSC9, RVB2, SEN1, SKI6, SNM1, SQS1, SRD1, SSB1, SSB2, SSD1, SSZ1, TIF6, TMA64, URB2, XRN1

Gene set: rRNA metabolic process (GO:0016072)
